# protein localization to vacuolar membrane

Organism: Candida albicans SC5314
Source: Gene Ontology annotations
Aspect: biological process
Evidence codes: IBA biological aspect of ancestor

A process in which a protein is transported to, or maintained in, a location within a vacuolar membrane.

Genes annotated directly (1):
- VAC7 (Vac7p): involved in, IBA

Identifier: GO:1903778
Synonyms: protein localisation in vacuolar membrane; protein localisation to vacuolar membrane; protein localization in vacuolar membrane
Parent terms: is a protein localization to membrane; is a protein localization to vacuole
